# atpase activity, coupled to transmembrane movement of ions, phosphorylative mechanism

Organism: Homo sapiens
Source: Harmonizome dataset GO Molecular Function Annotations
Set type: molecular function
Association: gene-molecular function associations from curated gene annotations
Measurement: association by literature curation

Catalysis of the transfer of a solute or solutes from one side of a membrane to the other according to the reaction: ATP + H2O = ADP + phosphate, to directly drive the transport of ions across a membrane. The reaction is characterized by the transient formation of a high-energy aspartyl-phosphoryl-enzyme intermediate. (Gene Ontology, GO_0015662)

Genes (32):
- ATP6V1C1 (ATPase H+ transporting V1 subunit C1)
- ABCB11 (ATP binding cassette subfamily B member 11)
- FXYD2 (FXYD domain containing ion transport regulator 2)
- ATP1A1 (ATPase Na+/K+ transporting subunit alpha 1)
- ATP2C2 (ATPase secretory pathway Ca2+ transporting 2)
- ATP1B2 (ATPase Na+/K+ transporting subunit beta 2)
- ATP4B (ATPase H+/K+ transporting subunit beta)
- ATP12A (ATPase H+/K+ transporting non-gastric alpha2 subunit)
- ATP6V1E1 (ATPase H+ transporting V1 subunit E1)
- ATP2B1 (ATPase plasma membrane Ca2+ transporting 1)
- ATP2A1 (ATPase sarcoplasmic/endoplasmic reticulum Ca2+ transporting 1)
- ATP7B (ATPase copper transporting beta)
- ATP6V1E2 (ATPase H+ transporting V1 subunit E2)
- PCYOX1 (prenylcysteine oxidase 1)
- ATP2A3 (ATPase sarcoplasmic/endoplasmic reticulum Ca2+ transporting 3)
- ATP6V1G1 (ATPase H+ transporting V1 subunit G1)
- ATP1A3 (ATPase Na+/K+ transporting subunit alpha 3)
- ATP6V1C2 (ATPase H+ transporting V1 subunit C2)
- ATP2B2 (ATPase plasma membrane Ca2+ transporting 2)
- ATP2B3 (ATPase plasma membrane Ca2+ transporting 3)
- ATP1A2 (ATPase Na+/K+ transporting subunit alpha 2)
- ATP4A (ATPase H+/K+ transporting subunit alpha)
- ATP7A (ATPase copper transporting alpha)
- ATP1B3 (ATPase Na+/K+ transporting subunit beta 3)
- ATP1A4 (ATPase Na+/K+ transporting subunit alpha 4)
- ATP6V0D1 (ATPase H+ transporting V0 subunit d1)
- ATP1B1 (ATPase Na+/K+ transporting subunit beta 1)
- ATP2A2 (ATPase sarcoplasmic/endoplasmic reticulum Ca2+ transporting 2)
- ATP6V1G2 (ATPase H+ transporting V1 subunit G2)
- ATP2C1 (ATPase secretory pathway Ca2+ transporting 1)
- ATP6V1G3 (ATPase H+ transporting V1 subunit G3)
- ATP2B4 (ATPase plasma membrane Ca2+ transporting 4)

Link: http://amigo.geneontology.org/amigo/term/GO:0015662
